Organism: Bos taurus
Source: Gene Ontology annotations
Aspect: molecular function
Evidence codes: IBA biological aspect of ancestor; IEA electronic annotation; ISS sequence or structural similarity

Genes annotated directly (3):
- DAG1 (dystroglycan 1): enables, IBA; IEA; ISS
- RPSA (ribosomal protein SA): enables, IEA
- BCAM (basal cell adhesion molecule): enables, IBA

GO term: laminin receptor activity
Combining with a laminin, a glycoprotein that constitutes the majority of proteins in the basement membrane, to initiate a change in cell activity.
Identifier: GO:0005055
Parent terms: is a cell adhesion mediator activity
